Organism: Homo sapiens
Source: Gene Ontology annotations
Aspect: biological process
Evidence codes: IDA direct assay; IMP mutant phenotype

Genes annotated directly (2):
- SUPV3L1 (Suv3 like RNA helicase): involved in, IMP PMID:19864255
- REXO2 (RNA exonuclease 2): involved in, IDA PMID:32365187

GO term: mitochondrial RNA surveillance
The set of processes involved in identifying and degrading defective or aberrant RNAs that takes place in the mitochondrion.
Identifier: GO:2000827
Synonyms: aberrant RNA catabolic process in mitochondria; aberrant RNA catabolic process in mitochondrion; RNA quality control in mitochondria; RNA quality control in mitochondrion; RNA surveillance in mitochondria
Parent terms: is a mitochondrial RNA catabolic process; is a cytoplasmic RNA surveillance
Child terms with annotated genes: mitochondrial ncRNA surveillance (1); mitochondrial mRNA surveillance (1)
